# multidrug resistance protein mediated transport pathway

Organism: Homo sapiens
Source: Rat Genome Database Pathway Ontology annotations
Evidence codes: TAS traceable author statement

Genes annotated directly (1):
- ABCB4 (ATP binding cassette subfamily B member 4): TAS PMID:12433976

Identifier: PW:0000382
Parent terms: is a transport pathway for the elimination of drugs, endogenous or exogenous compounds and metabolites
